Amitriptyline hydrochloride
Homo sapiens, DSigDB

Evidence: approved drug, ChEMBL activity

Targets (3):
- ALDH1A1 (aldehyde dehydrogenase 1 family member A1): Potency 17782.8 nM
- GNAS (GNAS complex locus): Potency 19952.6 nM
- KCNH2 (potassium voltage-gated channel subfamily H member 2): Potency 15848.9 nM
